endolysosome
Homo sapiens, Harmonizome dataset GO Cellular Component Annotations 2023

An transient hybrid organelle formed by fusion of a late endosome with a lysosome, and in which active degradation takes place. (Gene Ontology, GO_0036019)

Link: http://amigo.geneontology.org/amigo/term/GO:0036019
Set type: cellular component
Association: gene-cellular component associations from curated gene annotations
Measurement: association by literature curation

Genes (29):
- ABCB6 (ATP binding cassette subfamily B member 6 (LAN blood group))
- AP2A1 (adaptor related protein complex 2 subunit alpha 1)
- AP2A2 (adaptor related protein complex 2 subunit alpha 2)
- AP2B1 (adaptor related protein complex 2 subunit beta 1)
- AP2M1 (adaptor related protein complex 2 subunit mu 1)
- AP2S1 (adaptor related protein complex 2 subunit sigma 1)
- ATG16L1 (autophagy related 16 like 1)
- CLEC16A (C-type lectin domain containing 16A)
- CLTA (clathrin light chain A)
- CLTC (clathrin heavy chain)
- CTSB (cathepsin B)
- CTSK (cathepsin K)
- CTSL (cathepsin L)
- CTSS (cathepsin S)
- LDLR (low density lipoprotein receptor)
- LGMN (legumain)
- NRG1 (neuregulin 1)
- PCSK9 (proprotein convertase subtilisin/kexin type 9)
- PRKCD (protein kinase C delta)
- RNF167 (ring finger protein 167)
- SLC15A4 (solute carrier family 15 member 4)
- SMPD1 (sphingomyelin phosphodiesterase 1)
- TASL (TLR adaptor interacting with endolysosomal SLC15A4)
- TLR3 (toll like receptor 3)
- TLR7 (toll like receptor 7)
- TLR8 (toll like receptor 8)
- TLR9 (toll like receptor 9)
- TPCN1 (two pore segment channel 1)
- TPCN2 (two pore segment channel 2)
